Desmana moschata: curated Gene Ontology annotations
Source: UniProt-GOA
Evidence codes: ISS sequence or structural similarity

mitochondrial inner membrane (cellular component, GO:0005743)
- MT-CYB (Cytochrome b): located in, ISS
